# ZNF746 (zinc finger protein 746)

Organism: Homo sapiens
Source: ChEA3 tissue library, fibroblast
Content: genes co-expressed with the factor in samples of this tissue

Co-expressed genes (300):
AMDHD1, SAMD11P1, METTL21A, RP11-192H23.4, C15orf40, FAM241A, PPP1R26P1, MORC4, KIAA1328, RP11-253M7.3, RASEF, BBS5, FTO, RP11-98J23.1, ANKLE2, DNM1P51, KRT18P57, RP11-346C16.2, CYSLTR1, ADAMTSL3, KPNA5, CYP3A5, NOPCHAP1, TYRO3P, CFLAR,
BLOC1S6, MIPOL1, FRK, ABHD17AP3, TBC1D8B, TMEM45A, WDPCP, CDC42EP3P1, RPAP2, TMEM212, BRD2, GOSR1, TPST2P1, SULT1B1, DPY19L2P2, PARP15, CFAP54, TBX3, SLC38A9, OR7E100P, SFT2D2, CCDC125, MTND4P12, ASTN2, MARCKSL1P1,
TMPPE, MT-ND5, ATP9B, NEDD4, ASB3, RP11-848G14.5, RP11-239C9.1, RP11-193I22.2, CDKN1B, SLFNL1, RP4-756H11.4, FAM228B, RP11-823P9.3, RP11-397P13.6, MED9, ORC6, RP11-567G24.1, CRIPTOP6, CHD2, MECP2, CTB-75G16.1, SSTR1, RP11-17E4.1, INTU, TFAP2A,
ORC4, HNRNPA1P49, IRGQ, AEN, KCNB1, CLN5, MIDN, RP11-395C17.1, HNRNPRP1, DENND3, CLK3, SMCR8, RP11-10O17.1, RP11-445J14.1, ZNF264, MS4A4E, AVL9, C2CD3, CCDC85C, SZT2, ZNF445, KDM3A, HLA-DQA1, FBXL14, ST3GAL2,
KMT2A, REL, WTIP, HAPSTR1, KLRD1, CELF1, POLR2J3, RP11-974F13.5, KYNU, PEAK1, HELB, YOD1, DCLK2, SMG1, C4orf36, FSIP2, TANC2, SLC2A3P4, LRRC4, SMAD2, HERC1, ACOT11, RPS6KA5, TSSC2, SBF2,
SOCS3, CSNK1D, ID1, ZZEF1, ZBTB12BP, PEX26, DYRK1A, TUBB3P2, SLC25A2, U2AF1, MED13L, SLC25A39P1, SOCS7, AC083855.5, RP11-483M24.2, RBM33, ARID1B, SOD2, RBM15, LRCH3, LRIG2, TRA2B, FOXK1, MTCYBP18, FBXL18,
NFKBIZ, RP11-39E3.4, EPC1, TET2, HERC2P9, SIK2, RP11-635N19.2, ABL2, L2HGDH, AMBRA1, PLEKHM1P1, SLC22A20P, ZNF562, NUTM2D, CEP295NL, MEGF11, DMWD, BRD1, RNF115, CACNA1C, DDTP1, ZNF776, METTL2B, MICAL3, CNKSR3,
IRS1, MTCL2, ZNF91, RP11-214J9.1, PPP1R1AP1, AMOTL2, MAU2, ZNF609, TMEM182, PGM5P2, MT-ND3, KIAA0513, ODF2L, ZBTB37, CTD-2522E6.4, GTPBP1, RP13-672B3.5, HECTD4, KMT2C, WDFY2, ARHGEF12, TRIM56, OTUD7B, AL023806.1, GATD1,
BBC3, RETREG2, FLCN, NFAT5, TRIM11, KANSL1, TLE4, RSRC2, MAP3K12, AFF4, NBPF1, PRRC2B, CRY2, AK3P5, UBR4, UVRAG, SLC27A5, PUM1, NPLOC4, ZNF687, JUN, ZNF217, CBFA2T2, OR52U1P, PLEKHM1,
ZNF629, ETFB, GPATCH8, SMG1P1, TRIM17, PRMT1P1, BIRC6, USP36, UNC80, PCDHA4, MYT1L, ORAI2, CACNB1, RBM5, HINFP, PSMD10P1, RP11-1H8.4, MAPKAPK5, EHMT1, SMG1P7, TCF4, KNOP1P2, RP11-521A24.1, HSPA4L, MESTP1,
VMP1, PDE4B, WDFY3, RUNX1, RREB1, PPP1R15A, PPP1R12B, RP11-188C12.2, SLC15A4, PDE4DIP, NAV2, AKAP13, CLCN6, ZNF844, MGAT4C, RP3-522J7.5, AGO3, RILPL1, HOXA9, ABI2, GNRHR2, IER5, AC011999.1, FARP1, SCAND2P,
RPTOR, ATXN1L, FOXK2, MBD5, MED13, RGPD5, ANKRD17, KANK1, KLF6, NBPF9, XKR9, R3HDM2P1, AACS, NUFIP2, SPATA31G1, HIC1, PHF12, GPATCH2L, FAM204CP, CCDC122, DIP2C-AS1, KLC1, MYORG, RP11-100G15.12, ASH1L
